Compound: 8-AZAGUANINE
Species: Homo sapiens
Database: DSigDB
Evidence: ChEMBL activity

Targets (3):
- HBB (hemoglobin subunit beta): Potency 2511.89 nM; Potency 794.3 nM
- HIF1A (hypoxia inducible factor 1 subunit alpha): Potency 7943.3 nM
- MITF (melanocyte inducing transcription factor): AC50 875.0 nM
